Organism: Drosophila melanogaster
Source: Gene Ontology annotations
Aspect: biological process
Evidence codes: IMP mutant phenotype

Genes annotated directly (1):
- Naus (Nausicaa): involved in, IMP PMID:31164339

GO term: actin filament bundle retrograde transport
A process of actin filament bundle distribution that results in the arrangement of actin filament bundles from the periphery toward the interior of the cell.
Identifier: GO:0061573
Parent terms: is a actin filament bundle distribution
